Signature: Breast_Korkola07_63genes-SAMGeneList
Species: Homo sapiens
Database: GeneSigDB
Description: Additional File 5b-One excel file listing the gene sets derived from PAM  SAM  a correlation based technique  and the overlapping gene list. Available under cDNA clones and gene identifiers in UCSF prediction sets [36]. cDNA clones and gene identifiers in UCSF predictive gene sets-SAM Analysis
Tissue: Breast
Study organism: Human
Platform: Research_Genetics
Source paper: PMID 17428335, tableS5b1

Genes (43):
AARS1, ART4, ATP6V0E1, BIRC5, BRCA2, CALU, CD3D, CDH1, CDH15, DHRS4, GALK1, GLDC, GMFB, GNAL, GNAS, GREM1, GTPBP4, H2AZ1, HNRNPAB, HPN, HSPE1, HSPH1, ITGA9, ITGB1BP1, KIFAP3,
KPNA2, LTBR, MAD2L1, MICU2, MTFR1, NRG1, PIK3CA, PLAG1, PSMD12, PTP4A1, RAB22A, SLC2A1, TAL1, TDG, TFAP2C, TIMP2, YWHAQ, ZNF217
